Cell type: dendritic cell type 2 (DC2), bonemarrow pelvis
Species: Homo sapiens
Database: Human Reference Atlas ASCT+B tables
Located in: Bone marrow
Organ: bonemarrow pelvis
References: DOI: 10.1016/j.immuni.2017.04.019

Gene markers (6):
- CD1C (CD1c molecule)
- CLEC10A (C-type lectin domain containing 10A)
- FCER1A (Fc epsilon receptor Ia)
- FCGR2B (Fc gamma receptor IIb)
- HLA-DPB1 (major histocompatibility complex, class II, DP beta 1)
- HLA-DQA2 (major histocompatibility complex, class II, DQ alpha 2)

Protein markers (10):
- CD11c+/lo
- CD123-
- CD14-/lo
- CD141-
- CD16-
- CD19-
- CD1c+
- CD3-
- CD56-
- HLA-DR+
